contractile muscle fiber
Mus musculus, Gene Ontology annotations

Fibers, composed of actin, myosin, and associated proteins, found in cells of smooth or striated muscle.

Identifier: GO:0043292
Synonyms: contractile fibre
Parent terms: is a intracellular membraneless organelle; is a supramolecular fiber; part of cytoplasm
Child terms with annotated genes: muscle myosin complex (6); myofibril (259); smooth muscle contractile fiber (5)
Aspect: cellular component
Evidence codes: IBA biological aspect of ancestor; IDA direct assay; IEA electronic annotation; ISO sequence orthology; ISS sequence or structural similarity

Genes annotated directly (19):
- Myl1 (myosin, light polypeptide 1): is active in, IBA | located in, ISO
- Cst3 (cystatin C): located in, ISO; IEA
- Gja1 (gap junction protein, alpha 1): located in, IDA PMID:21708977
- Plec (plectin): located in, IDA PMID:14627610
- Trim63 (tripartite motif-containing 63): located in, ISO PMID:15601779
- Ppp1r12a (protein phosphatase 1, regulatory subunit 12A): located in, IEA; ISO
- Smpx (small muscle protein, X-linked): located in, IDA (part of cell of skeletal muscle; part of soleus) PMID:11381084
- Smtnl1 (smoothelin-like 1): located in, IDA (part of smooth muscle tissue) PMID:18310078; IDA (part of striated muscle tissue) PMID:18310078; IDA PMID:20634291; IEA; 1 more
- Cryab (crystallin, alpha B): located in, IDA PMID:14627610
- Cdk5r1 (cyclin dependent kinase 5, regulatory subunit 1): located in, ISS; ISO
- Des (desmin): located in, IDA PMID:14627610
- Neb (nebulin): located in, IDA PMID:20368620
- Tnni3 (troponin I, cardiac 3): located in, ISO; IEA
- Hspb1 (heat shock protein family B (small) member 1): located in, IDA PMID:14627610
- Myh3 (myosin, heavy polypeptide 3, skeletal muscle, embryonic): located in, IDA PMID:16810681
- Dek (DEK proto-oncogene): located in, IDA PMID:22358842
- Tnnc1 (troponin C, cardiac/slow skeletal): located in, ISO; IEA
- Myl2 (myosin, light polypeptide 2, regulatory, cardiac, slow): located in, ISO
- Dbi (diazepam binding inhibitor): located in, ISO

Further genes annotated to more specific terms (249):
3425401B19Rik, Abcc9, Ablim2, Abra, Acta1, Acta2, Actc1, Actg1, Actn1, Actn2, Actn3, Actn4, Adprhl1, Adra1a, Ahnak, Ahnak2, Ak1, Akap4, Aldoa, Alppl2, Ank1, Ank2, Ank3, Ankrd1, Ankrd2,
Ankrd23, Anxa5, Arf1, Arhgef25, Asb2, Atp2a1, Atp2b4, Bag3, Bin1, Bmp10, Ca3, Cab39, Cacna1c, Cacna1d, Cacna1s, Calm1, Calm2, Calm3, Capn3, Capzb, Casq1, Casq2, Cav3, Cavin4, Cfl2,
Cmya5, Col6a1, Csrp1, Csrp2, Csrp3, Ctnnb1, Dag1, Dctn4, Dmd, Dnajb4, Dnajb6, Dst, Fbp2, Fbxl22, Fbxo22, Fbxo32, Fermt2, Fhl2, Fhl3, Fhod3, Fkbp1a, Fkbp1b, Fkrp, Flna, Flnb,
Flnc, Frg1, Fxr1, Ggps1, Glrx3, Grin2b, Grk3, Habp4, Hdac4, Homer1, Hrc, Ido1, Igfn1, Ilk, Itgb1bp2, Jph1, Jph2, Jup, Kat2b, Kbtbd13, Kcna5, Kcne1, Kcnj8, Kcnn1, Kcnn2,
Kcnn3, Kctd6, Klhl40, Klhl41, Krt19, Krt8, Ky, Ldb3, Lman1, Lmod1, Lmod2, Lmod3, Lrrc10, Lrrc39, Mef2c, Mmp2, Mtm1, Mtmr12, Mybpc1, Mybpc2, Mybpc3, Mybph, Mybphl, Myh1, Myh11,
Myh13, Myh2, Myh4, Myh6, Myh7, Myh7b, Myh8, Myl12b, Myl3, Myl4, Myl7, Myl9, Myo18b, Myod1, Myom1, Myom2, Myom3, Myot, Myoz1, Myoz2, Myoz3, Mypn, Myzap, Nbr1, Nebl,
Nexn, Nos1, Nos1ap, Npnt, Nrap, Obscn, Pak1, Palld, Parva, Parvb, Pde4b, Pde4d, Pde4dip, Pdlim1, Pdlim2, Pdlim3, Pdlim4, Pdlim5, Pdlim7, Pecam1, Pgm1, Pgm5, Polr2m, Ppp1r12b, Ppp2r5a,
Ppp3ca, Ppp3cb, Prkd1, Psen2, Psma6, Pygm, Pyroxd1, Rem1, Rpl15, Rpl17, Rpl4, Rpl6, Rpl7, Rtl1, Rtn2, Ryr1, Ryr2, Ryr3, S100a1, Scn1a, Scn3b, Scn5a, Scn8a, Sco1, Sco2,
Sdc4, Simc1, Slc2a1, Slc4a1, Slc8a1, Slmap, Smn1, Sorbs2, Sphkap, Sptan1, Sptbn1, Sqstm1, Sri, Stk11, Stub1, Styxl2, Svil, Sync, Syne1, Syne2, Synm, Synpo, Synpo2, Synpo2l, Tcap,
Timp4, Tjp1, Tmod1, Tmod2, Tmod3, Tmod4, Tnnc2, Tnni1, Tnni2, Tnnt1, Tnnt2, Tnnt3, Tpm1, Tpm2, Trim32, Trim54, Trpc1, Ttn, Tuft1, Twf1, Twf2, Unc45b, Vcl, Xirp2
